Organism: Xenopus tropicalis
Source: Alliance of Genome Resources disease annotations
Evidence codes: IEA electronic annotation

Associated genes (1):
- kl (klotho): implicated via orthology, IEA based on KL (Hsa)

Disease: intracranial embolism
Blocking of a blood vessel in the SKULL by an EMBOLUS which can be a blood clot (THROMBUS) or other undissolved material in the blood stream. Most emboli are of cardiac origin and are associated with HEART DISEASES. Other non-cardiac sources of emboli are usually associated with VASCULAR DISEASES.
Identifier: DOID:4372
Synonyms: Brain Emboli; Brain Embolism; Brain Embolus; Cerebral Emboli; Cerebral Embolism; Cerebral embolism with cerebral infarction
Parent terms: is a cerebrovascular disease; is a Intracranial Embolism and Thrombosis
